mitochondrial DNA replication (GO:0006264)
Drosophila melanogaster, FlyEnrichr library GO Biological Process GeneRIF

Set type: genes linked to the term through PubMed papers that mention both

Genes (10):
- mTTF (mitochondrial transcription termination factor)
- pn (prune)
- PolG1 (DNA polymerase gamma subunit 1)
- mus101 (mutagen-sensitive 101)
- Dref (DNA replication-related element factor)
- 192347
- Top2 (Topoisomerase 2)
- PolG2 (DNA polymerase gamma subunit 2)
- TFAM (mitochondrial transcription factor A)
- mtSSB (mitochondrial single stranded DNA-binding protein)
